Organism: Homo sapiens
Source: DSigDB
Evidence: approved drug, ChEMBL activity

Targets (1):
- CYP2D6 (cytochrome P450 family 2 subfamily D member 6 (gene/pseudogene)): Potency 6309.6 nM; AC50 6309.57 nM

Compound: diphenylpyraline
